Skin Diseases, Genetic
Homo sapiens, Harmonizome dataset HuGE Navigator Gene-Phenotype Associations

Set type: phenotype
Association: gene-phenotype associations by automated GWAS curation
Measurement: genetic association by text-mining

Genes (8):
- ACE (angiotensin I converting enzyme)
- AIRE (autoimmune regulator)
- GJB3 (gap junction protein beta 3)
- GJB4 (gap junction protein beta 4)
- GNAS (GNAS complex locus)
- LORICRIN (loricrin cornified envelope precursor protein)
- NOD2 (nucleotide binding oligomerization domain containing 2)
- SPINK5 (serine peptidase inhibitor Kazal type 5)
